# heparin binding

Organism: Bos taurus
Source: Gene Ontology annotations
Aspect: molecular function
Evidence codes: IBA biological aspect of ancestor; IDA direct assay; IEA electronic annotation; IPI physical interaction; ISS sequence or structural similarity

Binding to heparin, a member of a group of glycosaminoglycans found mainly as an intracellular component of mast cells and which consist predominantly of alternating alpha-(1->4)-linked D-galactose and N-acetyl-D-glucosamine-6-sulfate residues.

Genes annotated directly (12):
- ANXA4 (annexin A4): enables, IDA PMID:9545337
- ANXA5 (annexin A5): enables, IDA PMID:9545337
- ANXA6 (annexin A6): enables, IDA PMID:9545337
- APOE (apolipoprotein E): enables, IEA; ISS
- CCN2 (cellular communication network factor 2): enables, IBA; IEA
- CXCL8 (C-X-C motif chemokine ligand 8): enables, ISS; IEA
- FGF1 (fibroblast growth factor 1): enables, ISS; IEA
- HBEGF (heparin binding EGF like growth factor): enables, IBA; IEA
- HRG (histidine rich glycoprotein): enables, IEA; ISS; IBA
- PAFAH1B1 (platelet activating factor acetylhydrolase 1b regulatory subunit 1): enables, IDA PMID:8028668
- RTN4RL1 (reticulon 4 receptor like 1): enables, IBA; IEA
- TMEM184A (transmembrane protein 184A): enables, IDA PMID:26769966

Genes annotated directly: enables, IEA (50):
VEGFA, PTPRS, MDK, CHRD, GPNMB, FGF10, COMP, RPL22, PCSK6, APP, THBS1, PCOLCE, COL5A1, COL25A1, FGFRL1, FGFR4, APOA5, ADAMTS5, A0AAF6ZDH4, PDCD5, SELP, PTCH1, EFEMP2, TNXB, THBS3,
LIPI, TWSG1, APLP1, ELANE, CCDC80, CXCL10, LOC618377, PTPRC, ADGRG1, LIPH, SERPINE2, APLP2, MSTN, ADAMTS15, EVA1C, ALK, LRPAP1, HSD17B12, COL5A3, APOB, CXCL11, AAMP, IMPG2, BMP4, PCOLCE2

Genes annotated directly: enables, IBA (11):
CCN4, CCN5, CCN6, ECM2, F1MJB9, NDNF, NELL2, PRELP, SLIT1, SLIT2, SMOC1

Genes annotated directly: enables, ISS (9):
- CLEC3B (C-type lectin domain family 3 member B)
- PF4 (platelet factor 4)
- LPL (lipoprotein lipase)
- IMPG1 (interphotoreceptor matrix proteoglycan 1)
- HDGF (heparin binding growth factor)
- FURIN (furin, paired basic amino acid cleaving enzyme)
- FBN1 (fibrillin 1)
- PTN (pleiotrophin)
- ANG (angiogenin, ribonuclease, RNase A family, 5)

Complexes and other annotated entities (1):
- Tenascin-X complex: enables, IPI PMID:11278641

Identifier: GO:0008201
Parent terms: is a glycosaminoglycan binding; is a sulfur compound binding
